Relations of Homo sapiens MED14 in curated interaction databases, through Pathway Commons

MED14 interacts with ABL1 (IntAct) [PMID 17474147]; ACAD11 (BioGRID) [PMID 24981860]; ACAD8 (HPRD) [PMID 10235267]; ACTL6B (BioGRID) [PMID 26344197]; ACTN1 (BIND/BioGRID/HPRD) [PMID 15604093]; ACTN2 (BIND/BioGRID/HPRD) [PMID 15604093]; APOA2 (BioGRID) [PMID 24981860]; AR (IntAct/BioGRID/HPRD) [PMID 12218053, 33640491]; ASH2L (BioGRID) [PMID 28813667]; ASNSD1 (BioGRID) [PMID 35271311]; BIRC5 (IntAct/BioGRID) [PMID 28514442, 33961781]; BRD4 (BioGRID) [PMID 16109376, 30554943, 32416067, 33567268]; C9orf78 (BioGRID) [PMID 35241646]; CBX4 (HPRD) [PMID 15175163]; CCNC (IntAct/BioGRID/HPRD) [PMID 9734358, 10024883, 15175163, 19047373, 24981860, 26186194 and 3 more]; CCNH (IntAct) [PMID 33707221]; CCNT1 (HPRD) [PMID 16109376]; CCT2 (IntAct) [PMID 19047373]; CCT3 (IntAct) [PMID 19047373]; CCT4 (IntAct) [PMID 19047373]; CCT5 (IntAct) [PMID 19047373]; CCT6A (IntAct) [PMID 19047373]; CCT7 (IntAct/HPRD) [PMID 16109376, 19047373]; CCT8 (IntAct) [PMID 19047373]; CDK11B (HPRD) [PMID 15175163].
MED14 interacts with CDK19 (IntAct/BioGRID) [PMID 15175163, 19047373, 23602568, 24981860, 26186194, 28514442 and 3 more]; CDK7 (IntAct) [PMID 33707221]; CDK8 (IntAct/DIP/BioGRID/HPRD) [PMID 9734358, 10024883, 10198638, 10882111, 11416138, 15175163 and 12 more]; CDK9 (HPRD) [PMID 16109376]; CNOT1 (BioGRID) [PMID 28813667]; CRSP5 (BioGRID) [PMID 9989412]; CTDP1 (BioGRID) [PMID 16239144, 35271311]; DCTN1 (BIND/BioGRID) [PMID 15604093]; EMC2 (IntAct/BioGRID) [PMID 26496610]; EPAS1 (BioGRID) [PMID 23275444]; ERCC2 (IntAct) [PMID 33707221]; ERCC3 (IntAct) [PMID 33707221]; ESR1 (IntAct/BioGRID) [PMID 10770935, 11867769, 31527615]; ESR2 (IntAct/BioGRID) [PMID 11867769, 21182203, 29509190]; FBXL17 (BioGRID) [PMID 31560077]; FBXL19 (BioGRID) [PMID 33961781]; FBXW7 (BioGRID) [PMID 23322298, 25720964]; FYN (IntAct) [PMID 17474147]; GATA1 (IntAct/DIP/BioGRID) [PMID 17132730]; GCN1 (IntAct) [PMID 19047373]; GPN3 (BioGRID) [PMID 35271311]; GRB2 (IntAct) [PMID 17474147]; GTF2A1 (IntAct) [PMID 33707221]; GTF2A2 (IntAct) [PMID 33707221]; GTF2B (IntAct/BioGRID) [PMID 33707221, 35271311].
MED14 interacts with GTF2E1 (IntAct) [PMID 33707221]; GTF2E2 (IntAct) [PMID 33707221]; GTF2F1 (IntAct) [PMID 33707221]; GTF2F2 (IntAct) [PMID 33707221]; GTF2H1 (IntAct) [PMID 33707221]; GTF2H2 (IntAct) [PMID 33707221]; GTF2H3 (IntAct) [PMID 33707221]; GTF2H4 (IntAct) [PMID 33707221]; GTF2H5 (IntAct) [PMID 33707221]; H3C1 (IntAct/BioGRID) [PMID 29568061]; H3C10 (IntAct/BioGRID) [PMID 29568061]; H3C11 (IntAct/BioGRID) [PMID 29568061]; H3C12 (IntAct/BioGRID) [PMID 29568061]; H3C2 (IntAct/BioGRID) [PMID 29568061]; H3C3 (IntAct/BioGRID) [PMID 29568061]; H3C4 (IntAct/BioGRID) [PMID 29568061]; H3C6 (IntAct/BioGRID) [PMID 29568061]; H3C7 (IntAct/BioGRID) [PMID 29568061]; H3C8 (IntAct/BioGRID) [PMID 29568061]; HECTD1 (BioGRID) [PMID 29511261]; HECW2 (BioGRID) [PMID 24163370]; HERC2 (BioGRID) [PMID 29511261]; HIF1A (IntAct/BioGRID) [PMID 23746844]; HNF4A (BioGRID/HPRD) [PMID 12089346, 12101254]; HNRNPD (BioGRID) [PMID 26318153].
MED14 interacts with JMJD6 (BioGRID) [PMID 35271311]; KAT2A (IntAct) [PMID 18418385]; KIF11 (IntAct/BioGRID) [PMID 26496610]; KPNA3 (BioGRID) [PMID 35271311]; LAMB3 (IntAct/BioGRID) [PMID 26496610]; LMO2 (IntAct/BioGRID) [PMID 28514442, 33961781]; MED1 (IntAct/DIP/BioGRID/HPRD) [PMID 9989412, 10024883, 10235267, 15175163, 15989967, 16109376 and 11 more]; MED10 (IntAct/BioGRID) [PMID 10882111, 14576168, 15175163, 15989967, 24882805, 24981860 and 4 more]; MED11 (IntAct/BioGRID/HPRD) [PMID 15175163, 22939629, 24882805, 24981860, 26344197, 33707221 and 1 more]; MED12 (IntAct/DIP/BioGRID/HPRD) [PMID 10235267, 15175163, 16109376, 18418385, 19047373, 20098423 and 8 more]; MED12L (BioGRID) [PMID 24981860, 35271311]; MED13 (IntAct/DIP/BioGRID/HPRD) [PMID 10235267, 15175163, 18418385, 19047373, 20098423, 22939629 and 4 more]; MED13L (IntAct/BioGRID) [PMID 15175163, 24981860, 35271311]; MED15 (IntAct/DIP/BioGRID/HPRD) [PMID 10235267, 14657022, 15175163, 18418385, 20098423, 24882805 and 4 more]; MED16 (IntAct/DIP/BioGRID/HPRD) [PMID 15175163, 18418385, 20098423, 22939629, 24882805, 24981860 and 3 more]; MED17 (IntAct/DIP/BioGRID/HPRD) [PMID 9989412, 15175163, 16109376, 17132730, 18418385, 20098423 and 7 more]; MED18 (IntAct/BioGRID/HPRD) [PMID 15175163, 20133760, 22939629, 24882805, 24981860, 26344197 and 4 more]; MED19 (IntAct/BioGRID/HPRD) [PMID 14576168, 15175163, 21729782, 24882805, 24981860, 26186194 and 5 more]; MED20 (IntAct/BioGRID/HPRD) [PMID 15175163, 24882805, 24981860, 25281560, 26344197, 33707221 and 2 more]; MED21 (IntAct/BioGRID/HPRD) [PMID 9734358, 10024883, 15175163, 22939629, 24882805, 24981860 and 4 more]; MED22 (IntAct/BioGRID/HPRD) [PMID 15175163, 24882805, 24981860, 33707221, 33961781, 35271311]; MED23 (IntAct/DIP/BioGRID/HPRD) [PMID 9989412, 10235267, 15175163, 18418385, 20098423, 24882805 and 5 more]; MED24 (IntAct/DIP/BioGRID/HPRD) [PMID 9989412, 10024883, 15175163, 16109376, 18418385, 19047373 and 8 more]; MED25 (IntAct/DIP/BioGRID/HPRD) [PMID 10235267, 14657022, 15175163, 20098423, 24882805, 25792360 and 2 more]; MED26 (IntAct/DIP/BioGRID/HPRD) [PMID 9989412, 15175163, 20098423, 21729782, 24882805, 24981860 and 1 more].
MED14 interacts with MED27 (IntAct/BioGRID) [PMID 9989412, 15175163, 22939629, 24882805, 24981860, 26344197 and 2 more]; MED28 (IntAct/BioGRID/HPRD) [PMID 15175163, 20133760, 24882805, 24981860, 33707221, 33961781 and 1 more]; MED29 (IntAct/BioGRID/HPRD) [PMID 14576168, 15175163, 22939629, 24882805, 24981860, 26344197 and 3 more]; MED30 (IntAct/BioGRID/HPRD) [PMID 15175163, 24882805, 24981860, 33707221, 35271311]; MED31 (IntAct/BioGRID/HPRD) [PMID 15175163, 24882805, 24981860, 33707221, 35271311]; MED4 (IntAct/BioGRID/HPRD) [PMID 15175163, 22939629, 24882805, 24981860, 25281560, 26344197 and 3 more]; MED6 (IntAct/BioGRID/HPRD) [PMID 9734358, 10024883, 10235267, 15175163, 24882805, 24981860 and 3 more]; MED7 (IntAct/BioGRID/HPRD) [PMID 9989412, 15175163, 24882805, 24981860, 26186194, 28514442 and 3 more]; MED8 (IntAct/BioGRID/HPRD) [PMID 10235267, 15175163, 22939629, 24882805, 24981860, 26344197 and 2 more]; MED9 (IntAct/BioGRID/HPRD) [PMID 14638676, 15175163, 24882805, 24981860, 27684187, 33707221 and 1 more]; MICU1 (HPRD) [PMID 10235267]; MNAT1 (IntAct) [PMID 33707221]; MYZAP (BioGRID) [PMID 24981860]; NCK1 (IntAct) [PMID 17474147]; NECAB2 (BIND/BioGRID) [PMID 15604093]; NEK4 (IntAct/BioGRID) [PMID 25798074]; NR1I3 (IntAct/BioGRID) [PMID 26186194, 28514442, 33961781]; NR3C1 (BioGRID/HPRD) [PMID 10508170]; NTRK1 (BioGRID) [PMID 25921289]; NUDCD1 (IntAct) [PMID 29021621]; PARP1 (BioGRID) [PMID 16204234]; PLEKHA4 (BioGRID) [PMID 31091453]; POLR2A (IntAct/BioGRID) [PMID 24981860, 33707221, 35271311]; POLR2B (IntAct/BioGRID) [PMID 24981860, 33707221, 35271311]; POLR2C (IntAct/BioGRID) [PMID 24981860, 33707221, 35271311].
MED14 interacts with POLR2D (IntAct/BioGRID) [PMID 24981860, 33707221, 35271311]; POLR2E (IntAct/BioGRID) [PMID 24981860, 33707221, 35271311]; POLR2F (IntAct/BioGRID) [PMID 24981860, 33707221]; POLR2G (IntAct/BioGRID) [PMID 24981860, 26496610, 33707221, 33961781]; POLR2H (IntAct/BioGRID) [PMID 24981860, 33707221]; POLR2I (IntAct/BioGRID) [PMID 24981860, 33707221]; POLR2J (IntAct/BioGRID) [PMID 24981860, 33707221, 33961781]; POLR2K (IntAct/BioGRID) [PMID 24981860, 33707221, 35271311]; POLR2L (IntAct/BioGRID) [PMID 24981860, 33707221]; POLR2M (IntAct/BioGRID) [PMID 24981860]; PPARG (BioGRID) [PMID 20194623]; PPARGC1A (BioGRID) [PMID 14636573]; PPP6R1 (BioGRID) [PMID 22939629]; PRKDC (IntAct) [PMID 19047373]; PTGES3 (BioGRID) [PMID 33961781]; QKI (BioGRID) [PMID 20133760]; RAF1 (IntAct) [PMID 37045861]; REPS1 (BioGRID) [PMID 35271311]; RPAP2 (BioGRID) [PMID 24981860]; RPRD2 (BioGRID) [PMID 24981860]; SCAF4 (BioGRID) [PMID 24981860]; SIRT6 (BioGRID) [PMID 34244565]; SMAD1 (BioGRID) [PMID 27703004]; SMURF1 (BIND) [PMID 15761153]; SREBF1 (BioGRID) [PMID 10235267, 11834832, 16799563].
MED14 interacts with STAT2 (BioGRID/HPRD) [PMID 12509459]; STN1 (BioGRID) [PMID 20133760]; SUPT5H (IntAct/BioGRID) [PMID 26496610]; TACC2 (HPRD) [PMID 15175163]; TADA2A (BioGRID) [PMID 20508642]; TADA2B (BioGRID) [PMID 35271311]; TBP (IntAct) [PMID 33707221]; TCL1B (IntAct/BioGRID) [PMID 26186194, 28514442, 33961781]; TCP1 (IntAct) [PMID 19047373]; THRA (BioGRID) [PMID 8710870]; TNRC6A (BioGRID) [PMID 28813667]; TOP3B (BioGRID) [PMID 35748872]; TP53BP1 (IntAct/BioGRID) [PMID 29656893]; TRIM28 (BioGRID) [PMID 29955894]; TRIM67 (BioGRID) [PMID 36215168]; TRRAP (IntAct/BioGRID) [PMID 18418385]; UACA (BIND/BioGRID/HPRD) [PMID 15604093]; UBR5 (BioGRID) [PMID 31365120]; UNK (BioGRID) [PMID 25737280]; VDR (BioGRID) [PMID 10198638, 10235266, 10753860]; VIRMA (BioGRID) [PMID 29507755]; ZC3H13 (BioGRID) [PMID 20133760]; ZCCHC10 (BioGRID) [PMID 33961781].
MED14 is in a complex with ACAD8 (CORUM) [PMID 10235267]; BRD4 (CORUM) [PMID 16109376]; CCNC (CORUM) [PMID 9734358, 10024883, 10198638, 10882111, 11416138, 11834832 and 2 more]; CCNT1 (CORUM) [PMID 16109376]; CDK19 (CORUM) [PMID 15175163]; CDK8 (CORUM) [PMID 9734358, 10024883, 10198638, 10882111, 11416138, 11834832 and 3 more]; CDK9 (CORUM) [PMID 16109376]; EP300 (CORUM) [PMID 11867769]; ESR1 (CORUM) [PMID 11867769, 11931763]; ESR2 (CORUM) [PMID 11867769]; KAT2A (CORUM) [PMID 11931763]; MED1 (IntAct/CORUM) [PMID 8710870, 9637681, 9989412, 10024883, 10198638, 10235266 and 12 more]; MED10 (IntAct/CORUM) [PMID 9734358, 10198638, 10882111, 11867769, 14576168, 14681455 and 2 more]; MED11 (IntAct/CORUM) [PMID 14576168, 14681455, 15175163, 35725906]; MED12 (CORUM) [PMID 8710870, 9637681, 10198638, 10235266, 10235267, 10882111 and 6 more]; MED13 (CORUM) [PMID 9637681, 10198638, 10235266, 10235267, 10882111, 11834832 and 5 more]; MED13L (CORUM) [PMID 14576168, 15175163]; MED15 (IntAct/CORUM) [PMID 10235267, 11834832, 14576168, 14657022, 14681455, 15175162 and 2 more]; MED16 (IntAct/CORUM) [PMID 8710870, 9637681, 10198638, 10235266, 10882111, 11867769 and 7 more]; MED17 (IntAct/CORUM) [PMID 8710870, 9637681, 9989412, 10198638, 10235266, 10235267 and 12 more]; MED18 (IntAct/CORUM) [PMID 14576168, 14681455, 15175162, 15175163, 35725906]; MED19 (IntAct/CORUM) [PMID 14576168, 14681455, 15175163, 35725906]; MED20 (IntAct/CORUM) [PMID 10882111, 11867769, 14576168, 14681455, 15175163, 35725906]; MED21 (IntAct/CORUM) [PMID 9734358, 10024883, 10198638, 10882111, 11834832, 11867769 and 4 more]; MED22 (IntAct/CORUM) [PMID 14576168, 14681455, 15175163, 35725906].
MED14 is in a complex with MED23 (IntAct/CORUM) [PMID 9637681, 9734358, 9989412, 10235266, 10235267, 10377381 and 10 more]; MED24 (IntAct/CORUM) [PMID 8710870, 9637681, 9989412, 10024883, 10198638, 10235266 and 12 more]; MED25 (IntAct/CORUM) [PMID 10235267, 11834832, 14576168, 14657022, 14681455, 15175163 and 1 more]; MED26 (IntAct/CORUM) [PMID 9637681, 9989412, 10235266, 10235267, 10377381, 11834832 and 5 more]; MED27 (IntAct/CORUM) [PMID 9989412, 10198638, 10377381, 10882111, 14576168, 14681455 and 2 more]; MED28 (IntAct/CORUM) [PMID 14681455, 15175163, 35725906]; MED29 (IntAct/CORUM) [PMID 14576168, 14681455, 15175163, 35725906]; MED30 (IntAct/CORUM) [PMID 14576168, 14681455, 15175163, 35725906]; MED31 (IntAct/CORUM) [PMID 10024883, 10198638, 10882111, 14576168, 14681455, 15175163 and 1 more]; MED4 (IntAct/CORUM) [PMID 9637681, 10198638, 10235266, 10235267, 14576168, 14681455 and 3 more]; MED6 (IntAct/CORUM) [PMID 9637681, 9734358, 10024883, 10198638, 10235266, 10235267 and 10 more]; MED7 (IntAct/CORUM) [PMID 9637681, 9989412, 10235266, 10235267, 10377381, 10882111 and 8 more]; MED8 (IntAct/CORUM) [PMID 10235267, 14576168, 14681455, 15175163, 35725906]; MED9 (IntAct/CORUM) [PMID 14681455, 15175163, 35725906]; NCOA1 (CORUM) [PMID 11867769]; OPA1 (CORUM) [PMID 14576168]; RXRB (CORUM) [PMID 9637681, 10235266]; THRA (CORUM) [PMID 8710870, 10198638]; THRAP3 (CORUM) [PMID 8710870, 10198638, 10882111]; TRRAP (CORUM) [PMID 11931763]; VDR (CORUM) [PMID 9637681, 10235266].